Organism: Mus musculus
Source: miEAA, GO Annotations indirect mature

microRNAs (79):
mmu-miR-10a-5p, mmu-miR-10b-5p, mmu-miR-1187, mmu-miR-1194, mmu-miR-1195, mmu-miR-1198-5p, mmu-miR-124-3p, mmu-miR-129-5p, mmu-miR-136-5p, mmu-miR-142a-5p, mmu-miR-149-5p, mmu-miR-150-5p, mmu-miR-15a-5p, mmu-miR-17-5p, mmu-miR-181a-5p, mmu-miR-19b-3p, mmu-miR-1a-3p, mmu-miR-1b-5p, mmu-miR-206-3p, mmu-miR-207, mmu-miR-223-3p, mmu-miR-290a-5p, mmu-miR-292a-5p, mmu-miR-297a-5p, mmu-miR-297b-3p,
mmu-miR-298-5p, mmu-miR-29a-3p, mmu-miR-3089-5p, mmu-miR-3094-5p, mmu-miR-3108-5p, mmu-miR-3110-5p, mmu-miR-327, mmu-miR-329-3p, mmu-miR-339-5p, mmu-miR-340-5p, mmu-miR-344d-3p, mmu-miR-344e-3p, mmu-miR-34b-5p, mmu-miR-362-3p, mmu-miR-362-5p, mmu-miR-3969, mmu-miR-410-3p, mmu-miR-425-5p, mmu-miR-466a-3p, mmu-miR-466a-5p, mmu-miR-466b-3p, mmu-miR-466c-3p, mmu-miR-466d-3p, mmu-miR-466d-5p, mmu-miR-466e-3p,
mmu-miR-466e-5p, mmu-miR-466f-3p, mmu-miR-466i-3p, mmu-miR-466i-5p, mmu-miR-466k, mmu-miR-466l-5p, mmu-miR-466m-3p, mmu-miR-466n-3p, mmu-miR-466o-3p, mmu-miR-466p-3p, mmu-miR-466p-5p, mmu-miR-467g, mmu-miR-489-3p, mmu-miR-494-3p, mmu-miR-5101, mmu-miR-511-3p, mmu-miR-5125, mmu-miR-5127, mmu-miR-665-3p, mmu-miR-669b-5p, mmu-miR-669m-3p, mmu-miR-692, mmu-miR-706, mmu-miR-709, mmu-miR-758-3p,
mmu-miR-7b-5p, mmu-miR-804, mmu-miR-876-5p, mmu-miR-9-5p

microRNA set: trans-Golgi network transport vesicle (GO:0030140)
